Organism: Homo sapiens
Source: Harmonizome dataset DISEASES Text-mining Gene-Disease Association Evidence Scores
Set type: disease
Association: gene-disease associations from automated text-mining of biomedical literature
Measurement: association by text-mining

Genes (44):
- CALB2 (calbindin 2)
- ARID1A (AT-rich interaction domain 1A)
- BANF1 (barrier to autointegration nuclear assembly factor 1)
- PAK4 (p21 (RAC1) activated kinase 4)
- KRT7 (keratin 7)
- AURKAIP1 (aurora kinase A interacting protein 1)
- ZFY (zinc finger protein Y-linked)
- CRTC1 (CREB regulated transcription coactivator 1)
- MAML2 (mastermind like transcriptional coactivator 2)
- ROBO1 (roundabout guidance receptor 1)
- PDGFA (platelet derived growth factor subunit A)
- SALL4 (spalt like transcription factor 4)
- SEM1 (SEM1 26S proteasome subunit)
- PIK3CA (phosphatidylinositol-4,5-bisphosphate 3-kinase catalytic subunit alpha)
- BRCA2 (BRCA2 DNA repair associated)
- TP53 (tumor protein p53)
- FLI1 (Fli-1 proto-oncogene, ETS transcription factor)
- FLCN (folliculin)
- TBP (TATA-box binding protein)
- MAF (MAF bZIP transcription factor)
- KRT20 (keratin 20)
- PIP (prolactin induced protein)
- CD34 (CD34 molecule)
- BRCA1 (BRCA1 DNA repair associated)
- HNF1B (HNF1 homeobox B)
- TSPO (translocator protein)
- ESR1 (estrogen receptor 1)
- SKP2 (S-phase kinase associated protein 2)
- GPC3 (glypican 3)
- HMGA2 (high mobility group AT-hook 2)
- CDX2 (caudal type homeobox 2)
- TAP1 (transporter 1, ATP binding cassette subfamily B member)
- TG (thyroglobulin)
- KRT19 (keratin 19)
- SRY (sex determining region Y)
- KRT5 (keratin 5)
- PDGFB (platelet derived growth factor subunit B)
- PGR (progesterone receptor)
- SLC2A1 (solute carrier family 2 member 1)
- AFP (alpha fetoprotein)
- SYP (synaptophysin)
- MET (MET proto-oncogene, receptor tyrosine kinase)
- NCAM1 (neural cell adhesion molecule 1)
- MTOR (mechanistic target of rapamycin kinase)

Gene list: adenofibroma
A cell type benign neoplasm that is composed_of glandular and fibrous tissues, with a relatively large proportion of glands. (Human Disease Ontology, DOID_2683)
